Set: TMEM92-AS1
Species: Homo sapiens
Database: Enrichr library lncHUB lncRNA Co-Expression
Set type: genes whose expression correlates most with the named gene across public RNA-seq samples
Resource: https://amp.pharm.mssm.edu/lnchub/

Genes (100):
- ABCC3 (ATP binding cassette subfamily C member 3)
- ADAM8 (ADAM metallopeptidase domain 8)
- ALS2CL (ALS2 C-terminal like)
- ANXA2 (annexin A2)
- ARHGEF16 (Rho guanine nucleotide exchange factor 16)
- B3GNT3 (UDP-GlcNAc:betaGal beta-1,3-N-acetylglucosaminyltransferase 3)
- BAIAP2L1 (BAR/IMD domain containing adaptor protein 2 like 1)
- BCL10 (BCL10 immune signaling adaptor)
- BCL2L15 (BCL2 like 15)
- BLVRB (biliverdin reductase B)
- C19orf33 (chromosome 19 open reading frame 33)
- CAPN12 (calpain 12)
- CAPN8 (calpain 8)
- CASP10 (caspase 10)
- CASP4 (caspase 4)
- CEBPB (CCAAT enhancer binding protein beta)
- CIB1 (calcium and integrin binding 1)
- CKLF (chemokine like factor)
- CLVS1 (clavesin 1)
- CTSE (cathepsin E)
- CXCL17 (C-X-C motif chemokine ligand 17)
- DTX2 (deltex E3 ubiquitin ligase 2)
- DUSP23 (dual specificity phosphatase 23)
- EFNA1 (ephrin A1)
- ELF3 (E74 like ETS transcription factor 3)
- EME1 (essential meiotic structure-specific endonuclease 1)
- ERO1A (endoplasmic reticulum oxidoreductase 1 alpha)
- FAM177B (family with sequence similarity 177 member B)
- FOXA3 (forkhead box A3)
- FUT2 (fucosyltransferase 2 (H blood group))
- FUT3 (fucosyltransferase 3 (Lewis blood group))
- GALE (UDP-galactose-4-epimerase)
- GMPPA (GDP-mannose pyrophosphorylase A)
- GPRC5A (G protein-coupled receptor class C group 5 member A)
- HPS3 (HPS3 biogenesis of lysosomal organelles complex 2 subunit 1)
- HTATIP2 (HIV-1 Tat interactive protein 2)
- IL10RB (interleukin 10 receptor subunit beta)
- IL15RA (interleukin 15 receptor subunit alpha)
- IL4R (interleukin 4 receptor)
- INAVA (innate immunity activator)
- KCNK1 (potassium two pore domain channel subfamily K member 1)
- KPNA7 (karyopherin subunit alpha 7)
- KYNU (kynureninase)
- LRG1 (leucine rich alpha-2-glycoprotein 1)
- LSMEM2 (leucine rich single-pass membrane protein 2)
- MALL (mal, T cell differentiation protein like)
- MCU (mitochondrial calcium uniporter)
- MICALL2 (MICAL like 2)
- MLKL (mixed lineage kinase domain like pseudokinase)
- MROH6 (maestro heat like repeat family member 6)
- MST1R (macrophage stimulating 1 receptor)
- MUC1 (mucin 1, cell surface associated)
- NAPRT (nicotinate phosphoribosyltransferase)
- NQO1 (NAD(P)H quinone dehydrogenase 1)
- OSBPL7 (oxysterol binding protein like 7)
- PHLDA2 (pleckstrin homology like domain family A member 2)
- PLA2G10 (phospholipase A2 group X)
- PLAUR (plasminogen activator, urokinase receptor)
- PMM2 (phosphomannomutase 2)
- PSMC3IP (PSMC3 interacting protein)
- PTK6 (protein tyrosine kinase 6)
- PTPRH (protein tyrosine phosphatase receptor type H)
- RASSF7 (Ras association domain family member 7)
- RHBDL2 (rhomboid like 2)
- RIPK3 (receptor interacting serine/threonine kinase 3)
- RNF149 (ring finger protein 149)
- S100A10 (S100 calcium binding protein A10)
- S100A6 (S100 calcium binding protein A6)
- SACK1E (scaffolding CK1 anchoring protein E)
- SDCBP2 (syndecan binding protein 2)
- SFTA2 (surfactant associated 2)
- SH2D3A (SH2 domain containing 3A)
- SH3BGRL3 (SH3 domain binding glutamate rich protein like 3)
- SIRT7 (sirtuin 7)
- SLA2 (Src like adaptor 2)
- SLC16A3 (solute carrier family 16 member 3)
- SLC35C1 (solute carrier family 35 member C1)
- SLC67A1 (solute carrier family 67 member 1)
- SLC67A1-AS (SLC67A1 antisense RNA)
- SP140L (SP140 like nuclear body protein)
- STEAP3 (STEAP3 metalloreductase)
- SULT1A3 (sulfotransferase family 1A member 3)
- SULT1A4 (sulfotransferase family 1A member 4)
- TCIRG1 (T cell immune regulator 1, ATPase H+ transporting V0 subunit a3)
- TMC5 (transmembrane channel like 5)
- TMEM184A (transmembrane protein 184A)
- TMEM265 (transmembrane protein 265)
- TMEM62 (transmembrane protein 62)
- TMEM92 (transmembrane protein 92)
- TNFRSF1A (TNF receptor superfamily member 1A)
- TOR4A (torsin family 4 member A)
- TRADD (TNFRSF1A associated via death domain)
- TRIM15 (tripartite motif containing 15)
- TSLIG1 (tRNA splicing ligase complex subunit 1)
- TXNDC17 (thioredoxin domain containing 17)
- UBXN11 (UBX domain protein 11)
- UQCC2 (ubiquinol-cytochrome c reductase complex assembly factor 2)
- VASP (vasodilator stimulated phosphoprotein)
- VILL (villin like)
- VMP1 (vacuole membrane protein 1)
